# phosphate acquisition II

Organism: Mus musculus
Source: MouseCyc, ConsensusPathDB

Genes (20):
Pxdn Acp5 Bricd5 Cat Prdx6 Tpo Epx Acp7 Acp1 Lpo Acp6 Prdx1 Prdx6b Plppr4 Acp3 Acp2 Kif9 Mpo Pxylp1 Abca7
